Disease: spermatogenic failure 72
Species: Rattus norvegicus
Database: Alliance of Genome Resources disease annotations
Description: A spermatogenic failure characterized by multiple morphologic abnormalities of the sperm flagella, resulting in lack of sperm motility, that has material basis in homozygous mutation in the WDR19 gene on chromosome 4p14.
Identifier: DOID:0070571
Synonyms: SPGF72
Parent terms: is a autosomal recessive disease; is a spermatogenic failure
Evidence codes: IEA electronic annotation

Associated genes (1):
- Wdr19 (WD repeat domain 19): implicated via orthology, IEA based on WDR19 (Hsa)
